Organism: Mus musculus
Source: Mouse Genome Informatics, Mammalian Phenotype annotations of single-gene genotypes

Genes whose perturbation gives this phenotype (1):
- Rora (RAR-related orphan receptor alpha): Rora<tm1Mba>/Rora<tm1Mba> PMID:9520475

Phenotype: absent cerebellar granule cells
absence of the small neurons of the granule cell layer that send parallel fibers to the upper molecular layer, where they synapse with Purkinje cell dendrites
Identifier: MP:0009958
Synonyms: absent cerebellar granule neurons
Parent terms: is a decreased cerebellar granule cell number
